Organism: Homo sapiens
Source: Harmonizome dataset COMPARTMENTS Text-mining Protein Localization Evidence Scores
Set type: cellular component
Association: protein-cellular component associations from automated text-mining of biomedical literature
Measurement: association by text-mining

Genes (202):
ERVW-1, CCR5, CD4, CD209, GYPC, ACKR1, CD81, ERF, CLEC4M, NECTIN1, CDSN, NPTN, FURIN, TNFRSF14, TACSTD2, CXCR4, GP2, ICAM3, LMLN, ENGASE, PDPN, OXGR1, CD46, KNTC1, ZNF17,
MOGS, FAM20C, PLVAP, HS3ST5, CACNA2D4, SLC20A2, GPR15, CDR2, PCSK7, IFNA1, NECTIN2, PILRA, SLC52A2, RAF1, TMPRSS11A, DEFB104A, PCSK6, IGHV3-30, ERVFRD-1, SIGLEC1, BST2, CR2, HAS1, SERPINH1, CANX,
HS3ST1, MST1R, XPR1, CCL3, TAPT1, GP5, MBTPS1, CCR8, LPO, EPOR, CXCL12, CLEC1B, DMBT1, CWC15, GPR62, CMKLR2, REPS2, GLB1, SCARB1, MCAT, SLC25A18, CPD, HLA-B, TNF, NPC1,
IL2, GNPNAT1, GPR85, ERV3-1, CLEC4G, SERPINB3, CLDN1, GRN, CENPV, CD79A, FTH1, EFNB2, TSG101, CD82, UNC50, CALR, ICAM1, THY1, FTL, CD34, CCR3, MX1, EPHA5, KRAS, GSTA3,
GSTA2, GSTA4, GSTA1, PGC, LCK, EPHA1, SH2D3C, NRGN, EPHA7, DEFB104B, IFNE, SYTL5, CD55, AXL, MAN1A1, APLNR, CPVL, ANOS1, SFTPD, DAG1, AGL, GALNT2, AP3D1, LTA, CD59,
NSG2, VARS1, EPHA3, MAST2, PTDSS2, ITGAL, GH1, SGMS1, B2M, P4HB, MICB, RPL28, EPO, HYAL2, CD63, TBC1D20, CCL4L2, EDEM3, VPS4A, PMEL, CCR4, NUPR1, CCR1, TBATA, CCL4L1,
SNX16, DDX3Y, INA, SRSF1, GH2, SDC2, EPHB4, ABO, ANPEP, H1-2, PUS3, PCSK5, CDR1, CYB5R3, YES1, TRIT1, MBL2, IRF6, CLDN7, CCL3L1, KLK11, CCL4, BABAM1, SLAMF6, CD38,
ZBTB32, SCAI, ACE2, WFDC2, SORL1, GAS6, CD300A, VCP, RSPH1, LDLR, DEFA5, CAMKV, CFP, ALKBH1, SRC, EPHA2, TMPRSS2, IL2RG, TMBIM4, SHMT1, DHDH, CTSL, NBPF10, ALB, NBL1,
CR1, AMOTL1

Gene list: viral envelope
The lipid bilayer of a virion that surrounds the protein capsid. May also contain glycoproteins. (Gene Ontology, GO_0019031)
